# PRKD2

Organism: Homo sapiens
Source: Harmonizome dataset Kinase Library Serine Threonine Kinome Atlas
Set type: kinase
Association: substrate-kinase associations from high-thorughput phosphoproteomics data
Measurement: protein phosphorylation by PSPA

protein kinase D2. The protein encoded by this gene belongs to the protein kinase D (PKD) family of serine/threonine protein kinases. This kinase can be activated by phorbol esters as well as by gastrin via the cholecystokinin B receptor (CCKBR) in gastric cancer cells. It can bind to diacylglycerol (DAG) in the trans-Golgi network (TGN) and may regulate basolateral membrane protein exit from TGN. Alternative splicing results in multiple transcript variants encoding different isoforms. [provided by RefSeq, Jul 2008] (NCBI Entrez Gene Database, 25865)

Genes (100):
PPP1R3D, LEMD2, TASOR, GANAB, ARHGEF17, SCAF1, NR2C1, APTX, KSR1, OSBPL5, PKP1, SPN, KDM5C, FTSJ3, RBM8A, BPTF, BOD1L1, PFKFB3, SETD2, TLN1, TOP2A, ARHGEF26, PRDM2, NCK1, TRIM33,
WDR81, IWS1, RASAL3, ATP2B1, PPME1, SASH3, PBRM1, METAP2, FRMD4B, TNIK, DUSP9, FLJ22184, PHLPP2, MEX3C, PARP8, MVD, SOX9, GOLGA5, RBM34, MIER1, PPP2R5C, MLPH, PRRG4, PAK3, DUSP7,
TCOF1, AFAP1L2, ANKRD33B, URI1, RARA, CNOT12, CEP250, UHRF1, SNTA1, ULK1, HSD17B11, DRD3, RASGRP2, DST, PHACTR4, PHACTR2, ETHE1, PCNX1, SAMSN1, H1-4, PYGO2, MAP2, ILDR1, ZFP91, TESPA1,
RARG, PCF11, KANK1, INCENP, NOP56, IRF2BP2, IRF2BPL, PRKAR1B, SYTL1, SLC7A6OS, CDC25B, PHC3, TFAP2A, SLA2, RAP1GAP, PREX1, ZC3H13, ZC3H14, RNF111, GTSE1, NOP2, C4orf54, DENND4A, SRRM2, CDC25A
